fatty acid beta-oxidation using acyl-CoA dehydrogenase
Sus scrofa, Gene Ontology annotations

A fatty acid beta-oxidation pathway in which the initial step of each oxidation cycle, which converts an acyl-CoA to a trans-2-enoyl-CoA, is catalyzed by acyl-CoA dehydrogenase; the electrons removed by oxidation pass through the respiratory chain to oxygen and leave H2O as the product. Fatty acid beta-oxidation begins with the addition of coenzyme A to a fatty acid, and ends when only two or three carbons remain (as acetyl-CoA or propionyl-CoA respectively).

Identifier: GO:0033539
Parent terms: is a fatty acid beta-oxidation
Aspect: biological process
Evidence codes: IBA biological aspect of ancestor; IEA electronic annotation; ISS sequence or structural similarity

Genes annotated directly (7):
- ACADS (acyl-CoA dehydrogenase short chain): involved in, IBA; IEA
- ACAD11 (acyl-CoA dehydrogenase family member 11): involved in, IBA; IEA
- GCDH (glutaryl-CoA dehydrogenase): involved in, IBA; IEA; ISS
- ACADM (acyl-CoA dehydrogenase medium chain): involved in, ISS; IEA
- ETFB (electron transfer flavoprotein subunit beta): involved in, ISS; IBA; IEA
- ACADL (acyl-CoA dehydrogenase long chain): involved in, IBA
- ACAD10 (acyl-CoA dehydrogenase family member 10): involved in, IBA
